Gene list: MP_OCULAR_ALBINISM
Species: Mus musculus
Database: MSigDB 2026.2.Mm, Mammalian Phenotype Ontology
Description: absence of melanin (pigment) production in the eye with identifiable melanocytes present
Exact source: MP:0006159

Members (5):
- Bloc1s6 (biogenesis of lysosomal organelles complex-1, subunit 6, pallidin)
- Mitf (melanogenesis associated transcription factor)
- Oca2 (oculocutaneous albinism II)
- Slc24a5 (solute carrier family 24, member 5)
- Tyr (tyrosinase)
